CLDN6
Homo sapiens, Harmonizome dataset Pathway Commons Protein-Protein Interactions

claudin 6. Tight junctions represent one mode of cell-to-cell adhesion in epithelial or endothelial cell sheets, forming continuous seals around cells and serving as a physical barrier to prevent solutes and water from passing freely through the paracellular space. These junctions are comprised of sets of continuous networking strands in the outwardly facing cytoplasmic leaflet, with complementary grooves in the inwardly facing extracytoplasmic leaflet. This gene encodes a component of tight junction strands, which is a member of the claudin family. The protein is an integral membrane protein and is one of the entry cofactors for hepatitis C virus. The gene methylation may be involved in esophageal tumorigenesis. This gene is adjacent to another family member CLDN9 on chromosome 16.[provided by RefSeq, Aug 2010] (NCBI Entrez Gene Database, 9074)

Link: http://www.ncbi.nlm.nih.gov/gene/9074
Set type: interacting protein
Association: protein-protein associations from low-throughput or high-throughput protein-protein interaction data
Measurement: association by data aggregation

Genes (1):
TJP1
